S-methyltransferase activity
Dictyostelium discoideum, Gene Ontology annotations

Catalysis of the transfer of a methyl group to the sulfur atom of an acceptor molecule.

Identifier: GO:0008172
Parent terms: is a methyltransferase activity
Child terms with annotated genes: 5-methyltetrahydropteroyltriglutamate-homocysteine S-methyltransferase activity (2); methylated-DNA-[protein]-cysteine S-methyltransferase activity (1); methionine synthase activity (3)
Aspect: molecular function
Evidence codes: IEA electronic annotation

Genes annotated directly (1):
- DDB_G0279211 (cobalamin-independent methionine synthase): enables, IEA

Further genes annotated to more specific terms (3):
mtr, DDB_G0267834, mgmt
